Organism: Mus musculus
Source: Alliance of Genome Resources disease annotations
Evidence codes: IEA electronic annotation; TAS traceable author statement

Associated genes (105):
- Apoe (apolipoprotein E): implicated via orthology, IEA based on APOE (Hsa)
- Ear14 (eosinophil-associated, ribonuclease A family, member 14): marker via orthology, IEA based on RNASE3 (Hsa)
- Tlr4 (toll-like receptor 4): implicated via orthology, IEA based on TLR4 (Hsa)
- Cma1 (chymase 1, mast cell): implicated via orthology, IEA based on CMA1 (Hsa)
- Nat3 (N-acetyltransferase 3): implicated via orthology, IEA based on NAT2 (Hsa)
- C3 (complement component 3): marker via orthology, IEA based on C3 (Hsa)
- Casp8 (caspase 8): implicated, TAS (Casp8<tm1Hed>) PMID:21135236
- Timd6 (T cell immunoglobulin and mucin domain containing 6): implicated via orthology, IEA based on HAVCR1 (Hsa)
- Phf11b (PHD finger protein 11B): implicated via orthology, IEA based on PHF11 (Hsa)
- Ear6 (eosinophil-associated, ribonuclease A family, member 6): marker via orthology, IEA based on RNASE3 (Hsa)
- Il13ra2 (interleukin 13 receptor, alpha 2): marker via orthology, IEA based on IL13RA2 (Hsa)
- Nat2 (N-acetyltransferase 2 (arylamine N-acetyltransferase)): implicated via orthology, IEA based on NAT2 (Hsa)
- Hnmt (histamine N-methyltransferase): implicated via orthology, IEA based on HNMT (Hsa)
- Adam17 (a disintegrin and metallopeptidase domain 17): implicated, TAS (Adam17<tm1.2Bbl>) PMID:25902485
- Rnase2b (ribonuclease, RNase A family, 2B (liver, eosinophil-derived neurotoxin)): marker via orthology, IEA based on RNASE3 (Hsa)
- Cldn1 (claudin 1): implicated, TAS (Cldn1<tm1Sats>) PMID:27342862; TAS PMID:27342862 | implicated via orthology, IEA based on CLDN1 (Hsa)
- F2 (coagulation factor II): marker via orthology, IEA based on F2 (Hsa)
- Noa (Naruto Otsuka atrichia): implicated, TAS (Noa)
- Gstm2 (glutathione S-transferase, mu 2): implicated via orthology, IEA based on GSTM1 (Hsa)
- Bdnf (brain derived neurotrophic factor): implicated via orthology, IEA based on BDNF (Hsa)
- Il13ra1 (interleukin 13 receptor, alpha 1): marker via orthology, IEA based on IL13RA1 (Hsa)
- Nfkbiz (nuclear factor of kappa light polypeptide gene enhancer in B cells inhibitor, zeta): implicated, TAS (Nfkbiz<tm1Mamo>) PMID:15491998
- Gstp3 (glutathione S-transferase pi 3): implicated via orthology, IEA based on GSTP1 (Hsa)
- Fcgr3 (Fc receptor, IgG, low affinity III): marker via orthology, IEA based on FCGR2A (Hsa)
- Ctse (cathepsin E): implicated, TAS (Ctse<tm1Kjy>) PMID:14769879
- Ccl27al (C-C motif chemokine ligand 27A like): marker via orthology, IEA based on CCL27 (Hsa)
- Klk7 (kallikrein related-peptidase 7 (chymotryptic, stratum corneum)): implicated via orthology, IEA based on KLK7 (Hsa)
- Phf11c (PHD finger protein 11C): implicated via orthology, IEA based on PHF11 (Hsa)
- Nat1 (N-acetyl transferase 1): implicated via orthology, IEA based on NAT2 (Hsa)
- Timd5 (T cell immunoglobulin and mucin domain containing 5): implicated via orthology, IEA based on HAVCR1 (Hsa)
- Ccr5 (C-C motif chemokine receptor 5): marker via orthology, IEA based on CCR5 (Hsa)
- Npsr1 (neuropeptide S receptor 1): implicated via orthology, IEA based on NPSR1 (Hsa)
- Ear10 (eosinophil-associated, ribonuclease A family, member 10): marker via orthology, IEA based on RNASE3 (Hsa)
- Phf11 (PHD finger protein 11): implicated via orthology, IEA based on PHF11 (Hsa)
- Tmem79 (transmembrane protein 79): implicated, TAS (Tmem79<ma>) PMID:24060273; TAS (Tmem79<ma>) PMID:24084074
- Il18 (interleukin 18): implicated via orthology, IEA based on IL18 (Hsa) | implicated, TAS (Tg(KRT14-Il18)#Knak) PMID:12151598 | marker via orthology, IEA based on IL18 (Hsa)
- Ccl26 (C-C motif chemokine ligand 26): marker via orthology, IEA based on CCL26 (Hsa)
- Cd40 (CD40 antigen): marker via orthology, IEA based on CD40 (Hsa)
- Selp (selectin, platelet): implicated via orthology, IEA based on SELP (Hsa)
- Il17a (interleukin 17A): marker via orthology, IEA based on IL17A (Hsa)
- Relb (Relb proto-oncogene, NFKB subunit): implicated, TAS (Relb<tm1Brv>) PMID:10940923
- Il13 (interleukin 13): implicated via orthology, IEA based on IL13 (Hsa) | implicated, TAS (Tg(tetO-Il13)1Tazh) PMID:18830273
- Nr1i2 (nuclear receptor subfamily 1, group I, member 2): implicated via orthology, IEA based on NR1I2 (Hsa)
- Tlr2 (toll-like receptor 2): implicated via orthology, IEA based on TLR2 (Hsa)
- Il5 (interleukin 5): marker via orthology, IEA based on IL5 (Hsa)
- Tnf (tumor necrosis factor): implicated via orthology, IEA based on TNF (Hsa)
- Il2 (interleukin 2): implicated via orthology, IEA based on IL2 (Hsa)
- Cdsn (corneodesmosin): marker via orthology, IEA based on CDSN (Hsa)
- Ear1 (eosinophil-associated, ribonuclease A family, member 1): marker via orthology, IEA based on RNASE3 (Hsa)
- Nfkbia (nuclear factor of kappa light polypeptide gene enhancer in B cells inhibitor, alpha): implicated, TAS (Nfkbia<tm1Stw>) PMID:8628301
- Stat6 (signal transducer and activator of transcription 6): implicated via orthology, IEA based on STAT6 (Hsa)
- Ngf (nerve growth factor): marker via orthology, IEA based on NGF (Hsa)
- Tlr7 (toll-like receptor 7): implicated via orthology, IEA based on TLR7 (Hsa)
- Ccl27b (C-C motif chemokine ligand 27b): marker via orthology, IEA based on CCL27 (Hsa)
- Ear2 (eosinophil-associated, ribonuclease A family, member 2): marker via orthology, IEA based on RNASE3 (Hsa)
- Phf11d (PHD finger protein 11D): implicated via orthology, IEA based on PHF11 (Hsa)
- Ctla4 (cytotoxic T-lymphocyte-associated protein 4): marker via orthology, IEA based on CTLA4 (Hsa) | implicated via orthology, IEA based on CTLA4 (Hsa)
- Rnase2a (ribonuclease, RNase A family, 2A (liver, eosinophil-derived neurotoxin)): marker via orthology, IEA based on RNASE3 (Hsa)
- Timd4 (T cell immunoglobulin and mucin domain containing 4): implicated via orthology, IEA based on TIMD4 (Hsa)
- Ms4a2 (membrane-spanning 4-domains, subfamily A, member 2): implicated via orthology, IEA based on MS4A2 (Hsa)
- Tnfaip6 (tumor necrosis factor alpha induced protein 6): marker via orthology, IEA based on TNFAIP6 (Hsa)
- Il25 (interleukin 25): marker via orthology, IEA based on IL25 (Hsa)
- Gstm1 (glutathione S-transferase, mu 1): implicated via orthology, IEA based on GSTM1 (Hsa)
- Casp1 (caspase 1): implicated via orthology, IEA based on CASP1 (Hsa)
- Tgfb1 (transforming growth factor, beta 1): implicated via orthology, IEA based on TGFB1 (Hsa)
- Wasl (WASP like actin nucleation promoting factor): implicated, TAS (Wasl<tm1.1Ttha>) PMID:28779153
- Col6a5 (collagen, type VI, alpha 5): implicated via orthology, IEA based on COL6A5 (Hsa)
- Mbl2 (mannose-binding lectin (protein C) 2): implicated via orthology, IEA based on MBL2 (Hsa)
- Trpv3 (transient receptor potential cation channel, subfamily V, member 3): implicated, TAS (Trpv3<Nh>) PMID:9250484
- Cx3cl1 (C-X3-C motif chemokine ligand 1): marker via orthology, IEA based on CX3CL1 (Hsa)
- Traf3ip2 (TRAF3 interacting protein 2): implicated, TAS (Traf3ip2<adjm>) PMID:20660351
- Ngfr (nerve growth factor receptor (TNFR superfamily, member 16)): marker via orthology, IEA based on NGFR (Hsa)
- Phf11a (PHD finger protein 11A): implicated via orthology, IEA based on PHF11 (Hsa)
- Gstp2 (glutathione S-transferase, pi 2): implicated via orthology, IEA based on GSTP1 (Hsa)
- Il17f (interleukin 17F): marker via orthology, IEA based on IL17F (Hsa)
- Tslp (thymic stromal lymphopoietin): implicated, TAS (Tg(tetO/CMV-Tslp)#Sfz) PMID:16103410 | marker via orthology, IEA based on TSLP (Hsa)
- Sharpin (SHANK-associated RH domain interacting protein): implicated, TAS (Sharpin<cpdm>) PMID:8362989; TAS (Sharpin<cpdm>) PMID:16274458; TAS (Sharpin<cpdm>) PMID:8774148
- Shoc2 (Shoc2, leucine rich repeat scaffold protein): implicated via orthology, IEA based on SHOC2 (Hsa)
- Fcgr2b (Fc receptor, IgG, low affinity IIb): marker via orthology, IEA based on FCGR2A (Hsa)
- Il4 (interleukin 4): implicated, TAS (Tg(KRT14-Il4)#Lsch) PMID:11676841 | implicated via orthology, IEA based on IL4 (Hsa)
- Ntrk1 (neurotrophic tyrosine kinase, receptor, type 1): marker via orthology, IEA based on NTRK1 (Hsa)
- Il4ra (interleukin 4 receptor, alpha): implicated via orthology, IEA based on IL4R (Hsa)
- Ccr2 (C-C motif chemokine receptor 2): marker via orthology, IEA based on CCR2 (Hsa)
- Ccl20 (C-C motif chemokine ligand 20): marker via orthology, IEA based on CCL20 (Hsa)
- Ccr3 (C-C motif chemokine receptor 3): marker via orthology, IEA based on CCR3 (Hsa)
- Tlr8 (toll-like receptor 8): implicated via orthology, IEA based on TLR8 (Hsa)
- Timd2 (T cell immunoglobulin and mucin domain containing 2): implicated via orthology, IEA based on HAVCR1 (Hsa)
- Il21r (interleukin 21 receptor): marker via orthology, IEA based on IL21R (Hsa)
- Havcr1 (hepatitis A virus cellular receptor 1): implicated via orthology, IEA based on HAVCR1 (Hsa)
- Gstp1 (glutathione S-transferase, pi 1): implicated via orthology, IEA based on GSTP1 (Hsa)
- Vdr (vitamin D (1,25-dihydroxyvitamin D3) receptor): implicated via orthology, IEA based on VDR (Hsa)
- Nod1 (nucleotide-binding oligomerization domain containing 1): implicated via orthology, IEA based on NOD1 (Hsa)
- Cldn23 (claudin 23): marker via orthology, IEA based on CLDN23 (Hsa)
- Pcdh1 (protocadherin 1): implicated via orthology, IEA based on PCDH1 (Hsa)
- Spink5 (serine peptidase inhibitor, Kazal type 5): implicated via orthology, IEA based on SPINK5 (Hsa)
- Ccl27a (C-C motif chemokine ligand 27A): marker via orthology, IEA based on CCL27 (Hsa)
- Gstt1 (glutathione S-transferase, theta 1): implicated via orthology, IEA based on GSTT1 (Hsa)
- Apoc1 (apolipoprotein C-I): implicated via orthology, IEA based on APOC1 (Hsa)
- Gstm3 (glutathione S-transferase, mu 3): implicated via orthology, IEA based on GSTM1 (Hsa)
- Dock8 (dedicator of cytokinesis 8): implicated via orthology, IEA based on DOCK8 (Hsa)
- Gstm6 (glutathione S-transferase, mu 6): implicated via orthology, IEA based on GSTM1 (Hsa)
- Ifng (interferon gamma): marker via orthology, IEA based on IFNG (Hsa)
- Cx3cr1 (C-X3-C motif chemokine receptor 1): marker via orthology, IEA based on CX3CR1 (Hsa)
- Ear4 (eosinophil-associated, ribonuclease A family, member 4): marker via orthology, IEA based on RNASE3 (Hsa)
- Ear3 (eosinophil-associated, ribonuclease A family, member 3): marker via orthology, IEA based on RNASE3 (Hsa)

Further genes annotated to more specific terms (1):
- Flg (filaggrin)

Disease: atopic dermatitis
An allergic contact dermatitis that is a chronically relapsing inflammatory allergic response located in the skin that causes itching and flaking.
Identifier: DOID:3310
Synonyms: allergic dermatitis; ATOD; atopic dermatitides; atopic eczema; atopic neurodermatitides; atopic neurodermatitis
Parent terms: is a allergic contact dermatitis; is a Immediate Hypersensitivity; is a Genetic Skin Diseases
Child terms with annotated genes: atopic dermatitis 2 (1)
